microRNA set: peptidyl-threonine phosphorylation
Species: Mus musculus
Database: miEAA, miRPathDB GO Biological process mature

microRNAs (6):
mmu-miR-127-3p mmu-miR-142a-5p mmu-miR-186-5p mmu-miR-1948-3p mmu-miR-568 mmu-miR-582-3p
